Organism: Homo sapiens
Source: DSigDB
Evidence: approved drug, ChEMBL activity

Targets (26):
- NR1I3 (nuclear receptor subfamily 1 group I member 3)
- BAZ2B (bromodomain adjacent to zinc finger domain 2B): Potency 22387.2 nM
- CYP1A2 (cytochrome P450 family 1 subfamily A member 2): AC50 15848.9 nM; AC50 3981.07 nM
- KCNH2 (potassium voltage-gated channel subfamily H member 2): Potency 11220.2 nM
- CFL1 (cofilin 1)
- CBX1 (chromobox 1): Potency 8.4 nM
- CYTH2 (cytohesin 2)
- CYP2C19 (cytochrome P450 family 2 subfamily C member 19): AC50 10000.0 nM; Potency 10000.0 nM
- AVPR2 (arginine vasopressin receptor 2)
- THPO (thrombopoietin): Potency 12589.3 nM
- KDM4A (lysine demethylase 4A): Potency 28183.8 nM
- CDK1 (cyclin dependent kinase 1)
- JUN (Jun proto-oncogene, AP-1 transcription factor subunit)
- MAPK1 (mitogen-activated protein kinase 1): Potency 25118.9 nM; Potency 22387.2 nM
- CYP3A4 (cytochrome P450 family 3 subfamily A member 4): Potency 125.9 nM; AC50 125.89 nM; Potency 31.6 nM; Potency 50.1 nM
- GMNN (geminin DNA replication inhibitor): Potency 14319.4 nM
- NPSR1 (neuropeptide S receptor 1): Potency 7943.3 nM; Potency 5011.9 nM
- GLP1R (glucagon like peptide 1 receptor): Potency 10000.0 nM
- ATXN2 (ataxin 2): Potency 25118.9 nM
- CYP2C9 (cytochrome P450 family 2 subfamily C member 9): AC50 1000.0 nM; Potency 316.2 nM; Potency 1000.0 nM; AC50 316.23 nM
- ADRB2 (adrenoceptor beta 2): EC50 4690.0 nM
- CYP2D6 (cytochrome P450 family 2 subfamily D member 6 (gene/pseudogene)): Potency 10000.0 nM; AC50 10000.0 nM
- TSHR (thyroid stimulating hormone receptor): Potency 39810.7 nM
- HIF1A (hypoxia inducible factor 1 subunit alpha): Potency 5011.9 nM
- HSP90AA1 (heat shock protein 90 alpha family class A member 1): AC50 195.0 nM
- TP53 (tumor protein p53): Potency 25118.9 nM

Compound: clotrimazole
